# sensitive to fluphenazine

Organism: Schizosaccharomyces pombe
Source: PomBase single-locus phenotype annotations

A phenotype observed in the vegetative growth phase of the life cycle in which cells show increased sensitivity to fluphenazine. Cells stop growing (and may die) at a concentration of fluphenazine that allows wild type cells to grow.

Genes whose perturbation gives this phenotype (1):
- tef102 (translation elongation factor EF-1 alpha Ef1a-b): tef102+ (wild_type, Overexpression, cell growth assay) PMID:10526238

Identifier: FYPO:0003616
Synonyms: hypersensitive to fluphenazine; sensitive to fluphenazine during vegetative growth
Parent terms: is a increased sensitivity to chemical during vegetative growth
